Organism: Mus musculus
Source: MSigDB 2026.2.Mm, Mammalian Phenotype Ontology

Members (117):
- Urah (urate (5-hydroxyiso-) hydrolase)
- Fasl (Fas ligand)
- Lat2 (linker for activation of T cells family, member 2)
- Grap (GRB2-related adaptor protein)
- Rgcc (regulator of cell cycle)
- Chst3 (carbohydrate sulfotransferase 3)
- Sit1 (suppression inducing transmembrane adaptor 1)
- Tnfrsf14 (tumor necrosis factor receptor superfamily, member 14 (herpesvirus entry mediator))
- Cd5 (CD5 antigen)
- Tnfrsf18 (tumor necrosis factor receptor superfamily, member 18)
- Dusp22 (dual specificity phosphatase 22)
- Pawr (pro-apoptotic WT1 regulator)
- Il17a (interleukin 17A)
- Dusp5 (dual specificity phosphatase 5)
- Tespa1 (thymocyte expressed, positive selection associated 1)
- Dtx1 (deltex 1, E3 ubiquitin ligase)
- Tnfsf13 (tumor necrosis factor (ligand) superfamily, member 13)
- Map4k1 (mitogen-activated protein kinase kinase kinase kinase 1)
- Ifnb1 (interferon beta 1, fibroblast)
- Lat (linker for activation of T cells)
- Dck (deoxycytidine kinase)
- Tspan32 (tetraspanin 32)
- Tbc1d10c (TBC1 domain family, member 10c)
- B3gnt2 (UDP-GlcNAc:betaGal beta-1,3-N-acetylglucosaminyltransferase 2)
- Ctla4 (cytotoxic T-lymphocyte-associated protein 4)
- Cd209a (CD209a antigen)
- Cd274 (CD274 antigen)
- Cdkn1b (cyclin dependent kinase inhibitor 1B)
- Cblb (Cbl proto-oncogene b)
- Stk17b (serine/threonine kinase 17b (apoptosis-inducing))
- Il20rb (interleukin 20 receptor beta)
- Pip4k2c (phosphatidylinositol-5-phosphate 4-kinase, type II, gamma)
- Aire (autoimmune regulator)
- Cd74 (CD74 antigen (invariant polypeptide of major histocompatibility complex, class II antigen-associated))
- Il31ra (interleukin 31 receptor A)
- Birc3 (baculoviral IAP repeat-containing 3)
- Btla (B and T lymphocyte associated)
- Txnip (thioredoxin interacting protein)
- Pgap3 (post-GPI attachment to proteins 3)
- Fgl2 (fibrinogen-like protein 2)
- Sell (selectin, lymphocyte)
- Cd28 (CD28 antigen)
- Zbtb32 (zinc finger and BTB domain containing 32)
- Psmb11 (proteasome (prosome, macropain) subunit, beta type, 11)
- Gnai2 (G protein subunit alpha i2)
- Ndfip1 (Nedd4 family interacting protein 1)
- Hsh2d (hematopoietic SH2 domain containing)
- Stk4 (serine/threonine kinase 4)
- Il2 (interleukin 2)
- Ptpn22 (protein tyrosine phosphatase, non-receptor type 22 (lymphoid))
- Cd59a (CD59a antigen)
- Traf1 (TNF receptor-associated factor 1)
- Gadd45a (growth arrest and DNA-damage-inducible 45 alpha)
- Rassf5 (Ras association (RalGDS/AF-6) domain family member 5)
- Rhoh (ras homolog family member H)
- Tnfrsf9 (tumor necrosis factor receptor superfamily, member 9)
- Rnf128 (ring finger protein 128)
- Sesn1 (sestrin 1)
- Crtam (cytotoxic and regulatory T cell molecule)
- Gramd4 (GRAM domain containing 4)
- Marchf7 (membrane associated ring-CH-type finger 7)
- Eif2ak2 (eukaryotic translation initiation factor 2-alpha kinase 2)
- Elf4 (E74 like ETS transcription factor 4)
- Il15ra (interleukin 15 receptor, alpha chain)
- Nup98 (nucleoporin 98)
- Birc2 (baculoviral IAP repeat-containing 2)
- Appl1 (adaptor protein, phosphotyrosine interaction, PH domain and leucine zipper containing 1)
- Sox13 (SRY (sex determining region Y)-box 13)
- E2f2 (E2F transcription factor 2)
- Gpr132 (G protein-coupled receptor 132)
- Foxp3 (forkhead box P3)
- Mbp (myelin basic protein)
- Itgax (integrin alpha X)
- Cd276 (CD276 antigen)
- Rc3h1 (RING CCCH (C3H) domains 1)
- Samsn1 (SAM domain, SH3 domain and nuclear localization signals, 1)
- Mmp9 (matrix metallopeptidase 9)
- Ikzf3 (IKAROS family zinc finger 3)
- Sac3d1 (SAC3 domain containing 1)
- Ccr6 (C-C motif chemokine receptor 6)
- Il27ra (interleukin 27 receptor, alpha)
- Cish (cytokine inducible SH2-containing protein)
- Jund (jun D proto-oncogene, AP-1 transcription factor subunit)
- Mxi1 (MAX interactor 1, dimerization protein)
- St8sia1 (ST8 alpha-N-acetyl-neuraminide alpha-2,8-sialyltransferase 1)
- Foxo3 (forkhead box O3)
- Map3k8 (mitogen-activated protein kinase kinase kinase 8)
- Relt (RELT tumor necrosis factor receptor)
- Siglech (sialic acid binding Ig-like lectin H)
- Arhgef1 (Rho guanine nucleotide exchange factor 1)
- Cdkn1a (cyclin dependent kinase inhibitor 1A)
- Spta1 (spectrin alpha, erythrocytic 1)
- Sh2d1a (SH2 domain containing 1A)
- Trim30a (tripartite motif-containing 30A)
- Dgkz (diacylglycerol kinase zeta)
- Dusp4 (dual specificity phosphatase 4)
- Mog (myelin oligodendrocyte glycoprotein)
- Tigit (T cell immunoreceptor with Ig and ITIM domains)
- Mta2 (metastasis-associated gene family, member 2)
- Nos2 (nitric oxide synthase 2, inducible)
- Gadd45b (growth arrest and DNA-damage-inducible 45 beta)
- Zc3h12d (zinc finger CCCH type containing 12D)
- Map3k2 (mitogen-activated protein kinase kinase kinase 2)
- Gpr174 (G protein-coupled receptor 174)
- Ikzf1 (IKAROS family zinc finger 1)
- Laptm5 (lysosomal-associated protein transmembrane 5)
- Nfkbia (nuclear factor of kappa light polypeptide gene enhancer in B cells inhibitor, alpha)
- Ncoa3 (nuclear receptor coactivator 3)
- Themis (thymocyte selection associated)
- Mapk8 (mitogen-activated protein kinase 8)
- Nfkb2 (nuclear factor of kappa light polypeptide gene enhancer in B cells 2, p49/p100)
- Il17f (interleukin 17F)
- Dusp14 (dual specificity phosphatase 14)
- Spn (sialophorin)
- Mbd2 (methyl-CpG binding domain protein 2)
- Cimap2 (ciliary microtubule associated protein 2)
- Tnfrsf21 (tumor necrosis factor receptor superfamily, member 21)

Gene list: MP_INCREASED_T_CELL_PROLIFERATION
increase in the ability of a naive T cell population to undergo rapid expansion by cell division in response to stimuli
Exact source: MP:0005348
